GO term: regulation of hemopoiesis
Species: Xenopus tropicalis
Database: Gene Ontology annotations
Description: Any process that modulates the frequency, rate or extent of hemopoiesis.
Identifier: GO:1903706
Synonyms: regulation of blood cell biosynthesis; regulation of blood cell formation; regulation of haemopoiesis; regulation of hematopoiesis
Parent terms: is a regulation of immune system process; is a regulation of cell development; is a regulation of multicellular organismal development
Regulates: regulates hemopoiesis
Child terms with annotated genes: regulation of myeloid cell differentiation (18); regulation of leukocyte differentiation (16); negative regulation of hemopoiesis (5); positive regulation of hemopoiesis (8); regulation of osteoclast development (3)
Aspect: biological process
Evidence codes: IEA electronic annotation

Genes annotated directly (1):
- notch3 (notch 3): acts upstream of or within, IEA

Further genes annotated to more specific terms (26):
- tmem64 (transmembrane protein 64)
- fbxw7 (F-box and WD repeat domain containing 7)
- prmt1 (protein arginine methyltransferase 1)
- ppp2r3c (protein phosphatase 2 regulatory subunit B', gamma)
- XB5720005 (provisional ortholog of NFAT activating protein with ITAM motif 1)
- tnfsf11 (TNF superfamily member 11)
- zfpm1 (zinc finger protein, FOG family member 1)
- pithd1 (PITH (C-terminal proteasome-interacting domain of thioredoxin-like) domain containing 1)
- sh3rf1 (SH3 domain containing ring finger 1)
- zfp36l2 (ZFP36 ring finger protein-like 2)
- ctr9 (CTR9 homolog, Paf1/RNA polymerase II complex component)
- mturn (maturin, neural progenitor differentiation regulator homolog (Xenopus))
- inpp5d (inositol polyphosphate-5-phosphatase D)
- p4htm (prolyl 4-hydroxylase, transmembrane (endoplasmic reticulum))
- tesc (tescalcin)
- siglec15l (sialic acid binding Ig like lectin 15 like)
- ambra1 (autophagy/beclin-1 regulator 1)
- rbm15 (RNA binding motif protein 15)
- bcl6 (BCL6, transcription repressor)
- mafb (v-maf avian musculoaponeurotic fibrosarcoma oncogene homolog B)
- il34 (interleukin 34)
- tmem178a (transmembrane protein 178A)
- klhl25 (kelch like family member 25)
- gpr137b (G protein-coupled receptor 137B)
- csf3 (colony stimulating factor 3)
- fbn1 (fibrillin 1)
